Organism: Homo sapiens
Source: Harmonizome dataset NURSA Protein Complexes
Set type: protein complex
Association: protein-protein complex associations by identification of protein in complex recovered using IP-MS
Measurement: protein complex by immuno-precipitation followed by mass spectrometry

Genes (142):
TLE3, PHF8, SMARCC2, EHMT2, HSPA1A, CHD4, ALYREF, POLR1C, SNRPD2, TUBB, CALML5, TMPO, ARID2, HDAC2, PTBP1, NUMA1, LCORL, HCFC1, RUVBL2, SPTAN1, TCOF1, HNRNPF, FIP1L1, ACTR5, MECOM,
SNRPE, EEF1A1, SMARCC1, MTA2, NFRKB, HSPA5, TOX4, H2AC15, KIF23, SETD1A, PRMT5, SAMD1, KPNA2, RUVBL1, SPTBN1, HSPA1L, RREB1, SNRPD3, VASP, FOXJ2, HNRNPU, NUSAP1, POLDIP3, RFC2, DYNC1LI1,
SMARCA4, CTBP1, ACTL6A, CSTA, TUBA4A, LCOR, HNRNPC, CTBP2, RCOR3, HSPA9, PRPF4, GTF3C2, CHD3, TUBA1B, CHAF1B, UBC, KDM1A, BEND3, LMNA, GATAD2B, RCOR1, NOL4L, ADD1, PBRM1, SUZ12,
HNRNPM, RPS3, FAM89A, ORC1, WIZ, ELF2, DYNC1I2, ILF2, MATR3, ZEB1, ACTG1, PCBP1, SMARCD2, ELOC, PRDM2, PDHX, HNRNPA3, RANGAP1, XAB2, MBD3, DDX52, NOL4, ZNF644, XRCC6, POLR1A,
EP400, FLNA, NPM1, MAD1L1, RBM39, RPS14, RACGAP1, DMAP1, TUBB6, GNL3L, TAF4, ELAVL1, RBBP7, INPPL1, ACTC1, TUBB3, DIDO1, MTA3, CCAR1, TP53BP1, RFC4, SFPQ, ZNF217, HNRNPH2, HNRNPA2B1,
EHMT1, TARDBP, CFAP58, HDAC1, TUBA3C, HSPA8, H2BC17, TAF10, NONO, KLF12, ZEB2, HNRNPK, MTA1, RAVER1, TLK2, ZNF516, GATAD2A

Set: BL1760 (CTBP1)
